GLDC
Homo sapiens, Harmonizome dataset Pathway Commons Protein-Protein Interactions

glycine dehydrogenase (decarboxylating). Degradation of glycine is brought about by the glycine cleavage system, which is composed of four mitochondrial protein components: P protein (a pyridoxal phosphate-dependent glycine decarboxylase), H protein (a lipoic acid-containing protein), T protein (a tetrahydrofolate-requiring enzyme), and L protein (a lipoamide dehydrogenase). The protein encoded by this gene is the P protein, which binds to glycine and enables the methylamine group from glycine to be transferred to the T protein. Defects in this gene are a cause of nonketotic hyperglycinemia (NKH).[provided by RefSeq, Jan 2010] (NCBI Entrez Gene Database, 2731)

Link: http://www.ncbi.nlm.nih.gov/gene/2731
Set type: interacting protein
Association: protein-protein associations from low-throughput or high-throughput protein-protein interaction data
Measurement: association by data aggregation

Genes (268):
AARS2, AASDHPPT, AASS, ABCB7, ACAD9, ACADVL, ACOT9, AFG3L2, AGK, AIFM1, ALDH18A1, ALDH1B1, ALDH1L2, ALDH2, ALDH9A1, AP2M1, ATAD3A, ATAD3B, ATG13, ATP5F1A, ATP5F1B, ATP5F1C, ATP5MG, ATP5PB, ATP5PD,
C1QBP, CDC37, CHCHD1, CLPX, CNKSR2, COQ8A, COX4I1, CPT2, CREB1, CSNK1D, CUL2, DAP3, DBT, DDX28, DHX30, DLD, DNAJA3, ECH1, ECI1, ERAL1, ERLIN2, ETFA, FARS2, FASTKD1, FASTKD2,
FBXO3, FLAD1, FLNA, GADD45GIP1, GLRX3, GLUD1, GRPEL1, GRSF1, GTPBP10, HADHA, HARS2, HBS1L, HDHD5, HK1, HNRNPA2B1, HNRNPDL, HSD17B10, HSPA1B, HSPA9, HSPD1, IGF2BP2, IMMT, IPO9, ISCA1, KARS1,
KIF11, LETM1, LONP1, LRPPRC, LRRC47, MALSU1, MAPK3, MCAT, MCCC2, MCM6, MCU, ME2, METTL17, MMAB, MMUT, MOV10, MRM1, MRM3, MRPL1, MRPL10, MRPL11, MRPL12, MRPL13, MRPL14, MRPL15,
MRPL16, MRPL17, MRPL18, MRPL19, MRPL2, MRPL20, MRPL21, MRPL22, MRPL24, MRPL27, MRPL28, MRPL3, MRPL32, MRPL37, MRPL39, MRPL4, MRPL40, MRPL41, MRPL43, MRPL44, MRPL46, MRPL47, MRPL48, MRPL49, MRPL50,
MRPL51, MRPL54, MRPL55, MRPL58, MRPL9, MRPS10, MRPS11, MRPS14, MRPS15, MRPS16, MRPS17, MRPS18A, MRPS18B, MRPS2, MRPS21, MRPS22, MRPS23, MRPS24, MRPS25, MRPS26, MRPS27, MRPS28, MRPS30, MRPS31, MRPS34,
MRPS35, MRPS5, MRPS6, MRPS7, MRPS9, MRRF, MTA2, MTG1, MTIF2, MTPAP, MTRES1, NDUFA13, NDUFA9, NDUFAF3, NDUFS1, NDUFS2, NDUFS3, NDUFS8, NDUFV1, NGRN, NIPSNAP1, NME4, NOA1, NSUN4, OAT,
OBSL1, OXA1L, PARS2, PCCB, PDK3, PGAM5, PHB1, PHB2, PLK1, PMPCA, PMPCB, PNPT1, POLDIP2, POLRMT, PPP2R1B, PPP2R2D, PPP5C, PPP6R3, PRDX4, PRDX5, PRKAA1, PRKAA2, PRKAB1, PRKAB2, PRKAG1,
PRKAG2, PRORP, PTCD1, PTCD3, PUS1, PUSL1, PYCR2, PYCR3, RARS2, RB1CC1, RBFA, RCC1L, RNH1, RPUSD3, RPUSD4, SARS2, SDHA, SFXN1, SHMT2, SLC25A1, SLC25A10, SLC25A11, SLC25A12, SLC25A13, SLC25A18,
SLC25A3, SLC25A4, SLC25A5, SLC25A6, SLIRP, SNW1, SSBP1, SSBP3, STOML2, SUCLA2, SUPV3L1, SUZ12, TARS2, TBK1, TEFM, TFAM, TFB1M, THNSL1, TIMM21, TLR10, TMLHE, TNFAIP3, TNIP3, TOP1, TRMT10C,
TRUB2, TUFM, TWNK, UBC, ULK2, UQCRC1, UQCRC2, UQCRFS1, VARS2, VDAC1, VDAC3, WDR26, WDR6, YARS2, YME1L1, YWHAB, YWHAE, YWHAH
